Organism: Homo sapiens
Source: Gene Ontology annotations
Aspect: biological process
Evidence codes: IEA electronic annotation

Genes annotated directly: involved in, IEA (9):
ARHGAP44, CTTN, DLGAP3, DLGAP4, DRD1, FILIP1, RAP1B, SARM1, STAU1

Further genes annotated to more specific terms (11):
ABI3 CAP1 CFL1 CTNNA2 DIXDC1 ITPKA PFN1 PFN2 SPTB WASF1 WASF3

GO term: modification of postsynaptic structure
Any process that modifies the structure of a postsynapse.
Identifier: GO:0099010
Parent terms: is a modification of synaptic structure
Child terms with annotated genes: modification of postsynaptic actin cytoskeleton (12)
